Transcription factor: LHX1 (LIM homeobox 1)
Species: Homo sapiens
Database: ChEA3 tissue library, fibroblast
Content: genes co-expressed with the factor in samples of this tissue

Co-expressed genes (300):
ATP12A, EOMES, WNT8A, MSGN1, CFC1, CER1, HAND1, DKK4, APLNR, RP11-758I14.3, FREM1, PRTG, PSKH2, TBXT, CCDC182, LRRTM1, KRT16P2, CNTNAP2, PIK3R5, EVX1, NTS, CALCR, CABS1, FGFR3, COCH,
OTX2, CCKBR, COL6A4P2, NME8, SERPINB9, KEL, SOX17, DIO3, HTR1E, RP11-40A7.2, JAKMIP1, SHISAL2B, HPGD, GATA4, ALPK3, COL9A2, FBN3, ZAP70, CLVS2, ERBB4, CXCR4, B4GALNT3, RASSF10, FZD5, FAM184A,
FOXA2, GSC, GATA6, SORCS1, FGF17, MMP15, CBLN1, TMPRSS11E, GATA3, CNTFR, LAPTM4B, CNGA4, MACROH2A2, CPSF1P1, NOTUM, MARCHF11, GLT1D1, SLCO2A1, COL4A6, CFC1B, PLPPR3, NALF2, MIXL1, KCNH8, CAMSAP3,
SEMA3E, ARHGAP40, SLC2A3, LEFTY1, AMHR2, ZIC3, LRRC37A12P, LEFTY2, TRABD2B, SP5, EDA, ROR2, LGR5, ITLN2, TMEM121B, TSPEAR, KRT16P1, CXADRP3, ARHGEF16, SALL3, SLC5A9, MAGEB17, LAMA1, MYO3A, MERTK,
KRT8, MYL7, EPCAM, TMEM88, VWF, PLXNA2, ZIC2, KRT16P3, SFRP5, APOC1, APOE, TRPM2, COL2A1, CTSV, COL23A1, IGLON5, GTF2IP4, EFNA2, COL9A3, NODAL, GRIK3, WFDC2, DLK1, IHH, PRR23D2,
NKD1, RAB17, KCNK12, ITGA9, RPRM, FGF4, GYPB, OR5AK4P, KLHL14, LARP7, RP11-655M14.4, SHC2, PREX1, TMC6, ENTREP2, SSBP3, KLF8, CCDC177, NCAN, VWFP1, DACT2, YBX2, TCF15, BMP7, AGL,
TMEFF1, DSCAM, LRRC3, TUBBP5, RP11-554D14.4, ARHGAP4, ARSL, MUC3A, RNF44, GPC4, MEX3A, LGALS12, FZD8, PNMA3, AFDN, FOXI1, SOFU1, FXYD6, C2CD4C, FGFR4, CUX2, CACHD1, IQCF5, TBX22, LLGL2,
VANGL2, FOXJ1, SLC25A29, DLL3, RIPPLY1, RFPL2, NMNAT1P3, SPTBN2, ANKRD6, OVCH2, PODXL, SPATA16, NPY5R, CYP26A1, GAL, PRR23D1, CGNL1, RTN4RL1, GNAL, FOXN4, DSC2, TMEM150C, AL008723.1, CACNA1B, PPP1R1A,
VRTN, LSR, CELSR1, SEZ6L, IGSF3, AHSG, GLRA4, RP11-53M11.5, HIC2, ADRA2C, ALPL, LRIG3, CBX2, OVOL2, PRSS50, VAMP8, MNX1, TYRO3, FGD6, IL17RD, CAPN13, PTPN5, PTPN6, SEMA4C, EIF3CL,
PLAAT5, TNFRSF11A, KIF26A, MT-ND3, GALNT17, TMEM132C, NUDT4, RP13-726E6.2, SLC7A3, BAMBI, PBX2, LZTS1, MARCKSL1, FAM222A, LLNLF-173C4.1, KIF12, MAPK4, POLE, CLTRN, FAM89A, ISYNA1, CACNA2D2, COL18A1, NPPB, NOS2,
ZNF711, GATM, RIMKLB, JPH3, SALL4, PPM1H, CRABP1, MTND5P1, PRIMA1, P3H2, ATP11A, APELA, RP5-875O13.7, CAMKK2, RCOR2, GJA1, CDX2, KLHL4, RBPMS2, CACNA1H, PTPRD, BPIFA1, MATN3, NKX1-2, OR5AO1P,
F11R, FCER1A, RAB15, MYORG, B4GALNT4, NXF2, PDE7A, AP1M2, TSTD1, SMAD6, ILF3, CLDN6, PRSS8, CELSR3, TEAD2, ZNF571, KIT, COL22A1, STAG3, HNRNPA1, SEMA3G, FSCN1, PDE9A, CERS4, ANP32A
